Disease: Familial Isolated Pituitary Adenoma
Species: Homo sapiens
Database: Rat Genome Database disease ontology annotations
Identifier: DOID:9007671
Synonyms: familial isolated pituitary adenomas
Parent terms: is a growth hormone secreting pituitary adenoma
Evidence codes: IAGP association of genotype and phenotype

Genes annotated directly (3):
- ALK (ALK receptor tyrosine kinase): IAGP from ClinVar; IAGP from ClinVar PMID:25741868; IAGP from ClinVar PMID:28492532
- AIP (AHR interacting HSP90 co-chaperone): IAGP from ClinVar PMID:17360484; IAGP from ClinVar PMID:22720333; IAGP from ClinVar PMID:24050928; 3 more
- GNAI2 (G protein subunit alpha i2): IAGP from ClinVar PMID:25741868
